# phosphatidic acid binding

Organism: Arabidopsis thaliana
Source: Gene Ontology annotations
Aspect: molecular function
Evidence codes: IBA biological aspect of ancestor; IDA direct assay; IEA electronic annotation

Binding to phosphatidic acid, any of a class of glycerol phosphate in which both the remaining hydroxyl groups of the glycerol moiety are esterified with fatty acids.

Genes annotated directly (20):
- AT3G26070 (Plastid-lipid associated protein PAP / fibrillin family protein): enables, IDA PMID:41327936
- AT2G44640 (TRIGALACTOSYLDIACYLGLYCEROL-like protein): enables, IEA
- PDE320 (pigment defective 320): enables, IDA PMID:23297418; IEA; IBA
- AT2G16380 (Sec14p-like phosphatidylinositol transfer family protein): enables, IDA PMID:36716376
- PRAF1 (Regulator of chromosome condensation (RCC1) family with FYVE zinc finger domain-containing protein): enables, IDA PMID:11563980
- ATPI4K ALPHA (Phosphatidylinositol 3- and 4-kinase family protein): enables, IDA PMID:9712908
- DRG1 (developmentally regulated G-protein 1): enables, IDA PMID:15272872
- PDK1 (3'-phosphoinositide-dependent protein kinase 1): enables, IDA PMID:10371193
- PLAT1 (Lipase/lipooxygenase, PLAT/LH2 family protein): enables, IDA PMID:37863269
- AT5G63060 (Sec14p-like phosphatidylinositol transfer family protein): enables, IDA PMID:32245810
- AT1G11440 (uncharacterized protein): enables, IEA
- SNRK2.10 (SNF1-related protein kinase 2.10): enables, IDA PMID:22738204
- SNRK2.4 (Protein kinase superfamily protein): enables, IDA PMID:22738204
- ACBP1 (acyl-CoA binding protein 1): enables, IDA PMID:20107029
- D6PK (D6 protein kinase): enables, IDA PMID:27251533
- PEN2: enables, IDA PMID:21864294
- SPHK2 (Diacylglycerol kinase family protein): enables, IDA PMID:22275366
- AT3G29075 (glycine-rich protein): enables, IEA
- AT1G75370 (Sec14p-like phosphatidylinositol transfer family protein): enables, IDA PMID:36716376
- AT5G39570 (uncharacterized protein): enables, IDA PMID:28755507; IEA

Identifier: GO:0070300
Synonyms: phosphatidate binding
Parent terms: is a phospholipid binding; is a anion binding
